Gene set: PMC10623083__F7
Species: Homo sapiens
Database: Harmonizome dataset PFOCR Pathway Figure Associations 2024
Description: CFH knockdown suppresses the stemness of breast cancer cells through regulation of the EPB41L3/MAPK axis (Pathway Figure Optical Character Recognition, )
Study: PMC10623083
Link: https://pfocr.wikipathways.org/figures/PMC10623083__F7.html
Set type: pathway
Association: protein-pathway associations extracted from figures in published literature
Measurement: association by literature curation

Genes (7):
- EPCAM (epithelial cell adhesion molecule)
- SOX2 (SRY-box transcription factor 2)
- CD44 (CD44 molecule (IN blood group))
- EPB41L3 (erythrocyte membrane protein band 4.1 like 3)
- CFH (complement factor H)
- NHS (NHS actin remodeling regulator)
- CD24 (CD24 molecule)
